purine nucleotide biosynthetic process
Rattus norvegicus, Gene Ontology annotations

The chemical reactions and pathways resulting in the formation of a purine nucleotide, a compound consisting of nucleoside (a purine base linked to a deoxyribose or ribose sugar) esterified with a phosphate group at either the 3' or 5'-hydroxyl group of the sugar.

Identifier: GO:0006164
Synonyms: purine nucleotide anabolism; purine nucleotide biosynthesis; purine nucleotide formation; purine nucleotide synthesis
Parent terms: is a purine nucleotide metabolic process; is a nucleotide biosynthetic process; is a purine-containing compound biosynthetic process
Child terms with annotated genes: NADP+ biosynthetic process (5); purine ribonucleotide biosynthetic process (114); purine deoxyribonucleotide biosynthetic process (5); NAD+ biosynthetic process (20); purine nucleotide salvage (25)
Aspect: biological process
Evidence codes: IBA biological aspect of ancestor; IEA electronic annotation; ISO sequence orthology; ISS sequence or structural similarity

Genes annotated directly (11):
- Adss2 (adenylosuccinate synthase 2): acts upstream of or within, ISO | involved in, IEA
- Hprt1 (hypoxanthine phosphoribosyltransferase 1): involved in, ISO
- Impdh1 (inosine monophosphate dehydrogenase 1): acts upstream of or within, ISO | involved in, IEA
- Impdh2 (inosine monophosphate dehydrogenase 2): acts upstream of or within, ISO | involved in, IEA
- Mthfd1 (methylenetetrahydrofolate dehydrogenase, cyclohydrolase and formyltetrahydrofolate synthetase 1): acts upstream of, ISS; ISO | involved in, ISO
- Mthfd1-ps1 (methylenetetrahydrofolate dehydrogenase, cyclohydrolase and formyltetrahydrofolate synthetase 1, pseudogene 1): acts upstream of, ISS; ISO | involved in, ISO
- Prps1 (phosphoribosyl pyrophosphate synthetase 1): involved in, IBA; ISO
- Prps1l1 (phosphoribosyl pyrophosphate synthetase 1-like 1): involved in, IBA; IEA
- Prps1l3 (phosphoribosyl pyrophosphate synthetase 1-like 3): involved in, IBA; IEA
- Prps2 (phosphoribosyl pyrophosphate synthetase 2): involved in, IBA; ISO
- Slc4a7 (solute carrier family 4 member 7): involved in, ISO

Genes annotated directly: involved in, IBA (5):
- Gart (phosphoribosylglycinamide formyltransferase, phosphoribosylglycinamide synthetase, phosphoribosylaminoimidazole synthetase)
- Pfas (phosphoribosylformylglycinamidine synthase)
- Ppat (phosphoribosyl pyrophosphate amidotransferase)
- Prpsap1 (phosphoribosyl pyrophosphate synthetase-associated protein 1)
- Prpsap2 (phosphoribosyl pyrophosphate synthetase-associated protein 2)

Genes annotated directly: involved in, IEA (4):
Adss1 Atic Gmps Paics

Further genes annotated to more specific terms (123):
Cartpt, Atp5f1e, Nppb, Atp5mc2l2, Atp5mgl3, Mims2, Letmd1, Atp5mc1l1, Atp5f1c, Gucy2e, Atp5me, Slc25a13, Nme5, Pnp, Atp5pd, Lipa, Gucy2c, Atp5f1b, Atp5f1a, Atp5mc2, Adsl, Slc25a52, Dck, Ednrb, Adcyap1,
Gucy1a1, ENSRNOG00000062879, Ada, Cox6b2, Adcy6, Ido2, Ldhc, Ampd3, Ak1, Afmid, Kynu, Gucy1a2, Ak4, Ptger2, Gucy2d, Nme7, Idh2, Atp5po, ENSRNOG00000066253, Adcy3, Adcy4, Nme2, LOC120094262, Papss1, Atp5mc3,
Adcy5, Gucy2g, Adcy1, Stoml2, Taf3, Papss2, Naprt, Nadsyn1, Nme4, LOC100361879, Guk1, Nppa, Sdhc, Adcy7, Atp5mc2l1, Slc25a51l1, Atp5f1d, Sdhd, Nmrk2, G6pd, Nme3, Nmnat1, Sdha, Adcy8, Nmrk1,
Kmo, Nppc, Adcy9, Haao, Atp5mf, Ampd1, Sdhb, Ampd2, Gucy1b2, Aldoa, Ak3, Adk, Fam3a, Npr2, Gucy1b1, Ak2, Nudt2, Nmnat2, mt-Atp8, Qprt, Ntsr1, Ptger3, Nme6, Tk2, Atp5mg,
Nadk, Aprt, Atp5pb, Atp5pf, mt-Atp6, Nme1, Atp5mc1, Nmnat3, Gucy2f, Npr1, Slc25a51, Adcy10, Nampt, Tgfb1, Dguok, Aspdh, Adcyap1r1, Adcy2, Ido1, Ptger4, Cox11, LOC120097069, Bcl2l13
